# Decreased T-helper Cell Number (MP:0013764)

Organism: Mus musculus
Source: Enrichr library KOMP2 Mouse Phenotypes 2022
Set type: genes associated with a phenotype
Resource: https://www.mousephenotype.org/

Genes (10):
Cd38, Cog6, Dph6, Gmds, Hbs1l, Krtap8-1, Sik3, Gda, Tmem126a, Vps13a
